# Experimental Diabetes Mellitus

Organism: Rattus norvegicus
Source: Rat Genome Database disease ontology annotations
Evidence codes: IAGP association of genotype and phenotype; IDA direct assay; IEP expression pattern; IMP mutant phenotype; ISO sequence orthology

Diabetes mellitus induced experimentally by administration of various diabetogenic agents or by PANCREATECTOMY.

Genes annotated directly (605):
- Grin2b: IEP PMID:20056114
- Htr2a (5-hydroxytryptamine receptor 2A): IEP PMID:21521772
- Vdac1: IEP PMID:19634143
- Ar: IEP PMID:16398356; ISO PMID:18543106 | treatment, IEP PMID:31838605
- Slc22a1: IDA PMID:14718608
- Prkci: IEP PMID:14691046
- Adipoq: IEP PMID:16201273; ISO PMID:23174569
- Rela (RELA proto-oncogene, NF-kB subunit): IEP PMID:18500427; IEP PMID:18633731; ISO from CTD PMID:22138235
- H6pd: IDA PMID:20923496
- Slc8a1: IEP PMID:10944172
- Nr3c1: IEP PMID:21744335 | treatment, IEP PMID:26883980
- Flt1: IEP PMID:16741021; ISO PMID:16816123
- Abcg8 (ATP binding cassette subfamily G member 8): IEP PMID:14618236
- Cyp2e1: IEP PMID:19406192; ISO PMID:12700423
- Mmp2: ISO from CTD PMID:21963884
- Tnfrsf1b: ISO PMID:21481476
- Arg2: IEP PMID:12841630
- Hk1: ISO from CTD PMID:16123366
- Hgf: IEP PMID:16297324
- Bmal1: IEP PMID:18624957
- Fabp4: IEP PMID:9059981
- Cd3e: ISO PMID:16628253
- Prkra: IEP PMID:21897745
- Map3k8: IEP PMID:28724746
- Kcna5 (potassium voltage-gated channel subfamily A member 5): IEP PMID:17982915
- Soat2: IDA PMID:15242859
- Vip: ISO PMID:21129425
- Cbs: IEP PMID:12198128
- Foxa3: IEP PMID:11018767
- Akt1: IDA PMID:21330660; IEP PMID:18599524 | treatment, IEP PMID:29379801
- Pde3a: IEP PMID:12793980
- Ccnb1: IEP PMID:20031167
- Cav3: ISO from CTD PMID:18266981
- Insig1: ISO PMID:16327801
- Scd: treatment, IEP PMID:32535406
- Ppard: IEP PMID:18573863
- Kcnmb1: IEP PMID:24589593
- Csf1: IEP PMID:19219684
- Igf1: IEP PMID:19382144; IEP PMID:20555424; IEP PMID:22133301; 3 more
- Gpam: ISO from CTD PMID:9452481
- Tjp1: IEP PMID:16567508
- Gpx3: IDA PMID:12753302; IEP PMID:12753302 | treatment, IEP PMID:23407453; IEP PMID:32546886; ISO PMID:16651743
- Gipr: IEP PMID:12789546
- Oxct1: IEP PMID:3548709
- Esrra: ISO from CTD PMID:23090186
- Adsl (adenylosuccinate lyase): IEP PMID:3360219
- Oprk1: IEP PMID:16924480
- Ghsr: IEP PMID:23965296
- Thbs1: IMP PMID:17640965
- Avp (arginine vasopressin): ISO PMID:18420743
- Pfkm: ISO from CTD PMID:14563825
- Kcnj11: IEP PMID:23785408; ISO from CTD PMID:16123366
- Wdr35: IEP PMID:20224876
- Serpinf1: IEP PMID:19237211
- Mmp1: IEP PMID:20082587
- Ggt1: IEP PMID:18291430
- Hcn1: IEP PMID:19815055
- Defb1: IEP PMID:16740310
- Cps1: IEP PMID:2882780
- Dcn: IEP PMID:15713786
- Prkca: ISO from CTD PMID:12198386
- Snap25: ISO from CTD PMID:16123366
- F3 (coagulation factor III, tissue factor): ISO PMID:15990447
- Crh: IEP PMID:9652969
- Vipr1: ISO PMID:21129425
- Slc9a3: IDA PMID:16244498; ISO from CTD PMID:20003708
- Irs1 (insulin receptor substrate 1): IEP PMID:22820932; ISO from CTD PMID:22138235 | treatment, IDA PMID:22983684
- Gcnt1: IDA PMID:7560067
- Hadha: ISO PMID:25260493
- Bche: IDA PMID:11478742; IDA PMID:12379509; IDA PMID:16187484
- Ccn1 (cellular communication network factor 1): ISO PMID:22160564
- Atg7: ISO PMID:24874076 | treatment, IEP PMID:24993523
- Il1rn: ISO PMID:17221214; ISO PMID:19545727; ISO PMID:8037760
- Gsr: IEP PMID:20187988; ISO from CTD PMID:20620209 | treatment, IEP PMID:25050809
- Il4: treatment, IEP PMID:25191525
- Abcb4: IDA PMID:12055592
- Bckdhb (branched chain keto acid dehydrogenase E1 subunit beta): IEP PMID:9460082
- Atp5f1b: IEP PMID:28397049
- Atp5pd: IEP PMID:17465459
- Slc29a1: IEP PMID:16873415
- Txnrd1: IEP PMID:20571744
- Rgn: IEP PMID:9062895
- Acox1: ISO from CTD PMID:14563825
- Angpt1: IEP PMID:15047628; IEP PMID:17294737
- Ccnt1: IEP PMID:20828602
- Grin1 (glutamate ionotropic receptor NMDA type subunit 1): treatment, IEP PMID:23595285
- Rasgrf1: IEP PMID:19002579
- Eln: IEP PMID:18279932
- Ghrhr: IEP PMID:18285528
- Spp1: IDA PMID:16528250
- Nos3: IDA PMID:18825362; IEP PMID:18287592; ISO from CTD PMID:11696579; 1 more | treatment, IEP PMID:28976888; ISO PMID:21050844
- Vegfa: IDA PMID:19934008; IEP PMID:16741021; ISO PMID:16816123; 1 more
- Pck1: IDA PMID:17651728; ISO from CTD PMID:20363216
- Kcna2: IEP PMID:17982915
- Tlr2: IEP PMID:16740310; IEP PMID:24878329; ISO PMID:17707128
- Bax: IEP PMID:18991018; ISO from CTD PMID:23090186 | treatment, IEP PMID:23267840
- Khk: IEP PMID:6088170
- Scnn1g: IEP PMID:18029369; IEP PMID:18162719
- Adora1: IDA PMID:11593763; IEP PMID:16256246; ISO PMID:19276628 | treatment, IDA PMID:9597368
- Uts2r: IMP PMID:16267137
- Aqp4 (aquaporin 4): IEP PMID:22449442
- Ednra: IMP PMID:20690982
- Npc1l1 (NPC1 like intracellular cholesterol transporter 1): IEP PMID:17292734
- Nefm: treatment, IEP PMID:12941778
- Faslg: IEP PMID:19820199
- Ager: IEP PMID:16283249; ISO PMID:20801062 | treatment, IDA PMID:22476978; IEP PMID:34018385; ISO PMID:21458563
- Mtor: IDA PMID:28536139
- Ghrl (ghrelin and obestatin prepropeptide): ISO PMID:18657539 | disease progression, IEP PMID:23965296
- Atp5f1a: IEP PMID:28526935
- Ngfr: IEP PMID:21136036; IEP PMID:26282349
- Tert: IEP PMID:20031167
- Acsl1 (acyl-CoA synthetase long-chain family member 1): ISO from CTD PMID:9452481
- Furin: disease progression, IEP PMID:16541018
- Cyp19a1: IEP PMID:20428845
- Insr: IDA PMID:18376071; IDA PMID:18638371; IEP PMID:17855644; 2 more | disease progression, IEP PMID:1280238 | treatment, ISO PMID:23874448
- Abcb1a (ATP binding cassette subfamily B member 1A): IAGP PMID:17074306; IEP PMID:17664251 | disease progression, IEP PMID:26460146 | treatment, IDA PMID:21685928
- Sox2: IEP PMID:23828673
- Oprm1: IDA PMID:16901587
- Lpcat1: IEP PMID:7608134
- Nampt: IEP PMID:18410550
- Il17a: IEP PMID:21826658
- Cd28: ISO PMID:11160314
- Met (MET proto-oncogene, receptor tyrosine kinase): IEP PMID:8997394
- Casp6: IDA PMID:15662549
- Sod1: IEP PMID:20924670; IEP PMID:25541261; ISO from CTD PMID:23090186
- Gata4: IEP PMID:22293779
- Adk: IEP PMID:12729803
- Pon1: ISO PMID:18358245
- Neurog3: ISO PMID:19819964
- Myc: IEP PMID:18030501
- Ogg1: IEP PMID:18599524; IEP PMID:18676009; ISO PMID:15677345
- Il6: IDA PMID:19328014; IEP PMID:18976114; IEP PMID:20555424; 2 more | treatment, IEP PMID:28085064
- Hmgcs1: IEP PMID:18452227
- Lcn2: IEP PMID:15623795; IEP PMID:23085980
- Tp63: IEP PMID:20041964
- Comt: IDA PMID:12010186
- Eef2: treatment, IEP PMID:7513958
- Egfr (epidermal growth factor receptor): IDA PMID:21330660
- Adss1: IEP PMID:3360219
- Tomm40: IEP PMID:23255365
- Abcc9: IEP PMID:22257425
- Casr: IEP PMID:22844268
- Slc2a2: IEP PMID:19433262; ISO from CTD PMID:16123366
- Fn1: IEP PMID:22937115 | treatment, IEP PMID:22228707
- Irs2 (insulin receptor substrate 2): IEP PMID:20555424; ISO from CTD PMID:25808216
- Kdm6a (lysine demethylase 6A): IEP PMID:31266808
- Ercc1: treatment, IEP PMID:22228707
- Nfkb2: IEP PMID:18633731
- Prkce: ISO from CTD PMID:12198386
- Cd86: ISO PMID:8993020
- Vldlr: IEP PMID:15878964
- Cxcl10: ISO PMID:17372021
- Agtr2: IEP PMID:12172324
- Lpin1: IEP PMID:14718385
- Cd80: ISO PMID:11160314
- Casp1: IEP PMID:18398369
- Atp2a1: IEP PMID:28483572
- Il10: IEP PMID:18787467; ISO PMID:18779928
- Stat4: ISO PMID:10553062
- Sirt1: ISO from CTD PMID:23090186 | treatment, IEP PMID:22179968
- Umod: IEP PMID:10925066
- Si: IEP PMID:12940455
- Cx3cl1: IEP PMID:15153757; ISO from CTD PMID:20388520
- Parp1: ISO PMID:18657544
- Ucp3: IEP PMID:10868941 | susceptibility, ISO PMID:12079841
- Acaa1a: IEP PMID:17632588
- Mef2a: IEP PMID:18413674
- Tgfb2 (transforming growth factor, beta 2): IEP PMID:17574405
- Cpt1a: ISO from CTD PMID:16123366
- Prkaa2 (protein kinase AMP-activated catalytic subunit alpha 2): treatment, IEP PMID:32535406
- Itgam: IEP PMID:10752954
- F11r: IEP PMID:18506084
- Gabbr1: IEP PMID:2849069
- Capn10: IEP PMID:22568896
- Ccn2: IEP PMID:19625611; IEP PMID:19820199 | treatment, IEP PMID:34018385
- Fabp2: treatment, IEP PMID:28085064
- Adora2a: IEP PMID:16256246
- Hadh: IEP PMID:7050060
- Gip: IEP PMID:12789546
- Slc28a3: IDA PMID:16014043
- Stra6: IEP PMID:28734946
- Isg15: IEP PMID:20973890
- Stat3: IEP PMID:18230613; ISO PMID:22660795
- Plcb3: IEP PMID:15362504
- Txn1: IEP PMID:20571744
- Cxcl12: IEP PMID:18201529; ISO PMID:17878289
- Gmps: IEP PMID:3043317
- Ifnar1: IMP PMID:27999109
- Kcnn4: IEP PMID:24589593 | ameliorates, IEP PMID:29167619
- Pik3r1: IEP PMID:18430054
- Kif1a: IEP PMID:23776493
- Ets1: IEP PMID:17622743
- Apom: ISO PMID:16516154
- Slc28a2: IDA PMID:16014043
- Slc2a4 (solute carrier family 2 member 4): IEP PMID:19252289; ISO from CTD PMID:11947963
- Clu: IEP PMID:12763621; IEP PMID:23351716
- Ctsc: IEP PMID:148980
- Cyba: IEP PMID:20226688; IEP PMID:23905384; ISO from CTD PMID:11812764
- Gja5: treatment, IDA PMID:20609064
- Hnrnpk: treatment, IDA PMID:16837467
- Fads1: IEP PMID:16099631
- Abcb1b: IDA PMID:17074306; IEP PMID:17664251 | disease progression, IEP PMID:26460146
- Cckbr: IEP PMID:15161757
- Pdgfb: IDA PMID:9763208; IEP PMID:12606528; IEP PMID:21367419; 2 more
- Stat5b: IMP PMID:17003334
- Pde5a: IMP PMID:19542492
- Hmgcs2: IEP PMID:7902069
- Ghrh: treatment, IDA PMID:22393012
- Cd68: ISO from CTD PMID:20388520
- Gjd3: IEP PMID:23385797
- Dpp4: ISO PMID:19765579
- Lpl: IEP PMID:18780778 | treatment, IDA PMID:27158912
- Mfge8: ISO from CTD PMID:21505870
- Tomm70: IEP PMID:23255365
- Arg1: IEP PMID:17967788
- Acadvl: ISO PMID:25260493
- Nr1h4: IEP PMID:15047603
- Ifnar1<em2>: IMP PMID:27999109
- Kcnma1: IEP PMID:24589593
- Enpp2: IEP PMID:22864860
- Cp: IEP PMID:16947119
- Cs: IEP PMID:12077722; IEP PMID:21088877
- Adra1a: IEP PMID:17054657; ISO from CTD PMID:19133277
- Epo (erythropoietin): IEP PMID:24673486
- Aldob: IEP PMID:2984252
- Igf2r: ISO PMID:18676006
- Cd36: IEP PMID:16838191 | treatment, IEP PMID:23691525
- Sord: IEP PMID:15064821
- Mef2c (myocyte enhancer factor 2C): IEP PMID:18413674
- Timp2: ISO from CTD PMID:21963884
- Acp5: IEP PMID:19699734
- Il2 (interleukin 2): IEP PMID:20213480
- Cdk9: IEP PMID:20828602
- Sts: ISO from CTD PMID:24497646
- Timp3: ISO PMID:8840279
- Adipor2: IDA PMID:19220660; ISO PMID:18222103
- Atp2a2: IDA PMID:21300842; IEP PMID:20122173; IEP PMID:28483572; 1 more
- Gal: IEP PMID:11489087; ISO PMID:7505518 | treatment, IEP PMID:26126619
- Uprt: IEP PMID:1476792
- Gcg: treatment, IEP PMID:18996945
- Bdkrb2: IEP PMID:12489796; IEP PMID:16138314
- Sod2: IEP PMID:19891634; ISO from CTD PMID:15855331
- Ctsb: IEP PMID:10393385
- Ltbp1: IEP PMID:17574405
- Lipc: IDA PMID:18758746; IEP PMID:1868959
- Hmgcl: IEP PMID:5667251
- Timm44 (translocase of inner mitochondrial membrane 44): IEP PMID:23255365
- Id1: ISO from CTD PMID:16123366
- Igf2: IEP PMID:10686593; IEP PMID:17184497; ISO PMID:18676006; 1 more | treatment, ISO PMID:23364485
- Mtr: IEP PMID:18936199
- Cyp27b1: IDA PMID:3295473
- Cyp1a1: IDA PMID:10711628; ISO from CTD PMID:22342832
- Aqp2: IEP PMID:11380083; ISO PMID:15705184
- Cfd: IEP PMID:8372111
- G6pd: IEP PMID:16718375; IEP PMID:19374864 | treatment, IEP PMID:25116122
- Btc: ISO PMID:14988244; ISO PMID:18388935; ISO PMID:19819964
- Chrm2: ISO from CTD PMID:18603373
- Acot2: IEP PMID:17438340
- Socs3: IEP PMID:18356406 | susceptibility, ISO PMID:17562326
- Slc1a3 (solute carrier family 1 member 3): treatment, IEP PMID:23595285
- Reg1a: IEP PMID:8574288 | treatment, IDA PMID:8170952
- Igfbp4: IEP PMID:7536658
- Npy1r: IEP PMID:18201831
- Abcc3: IEP PMID:20487213
- Drd1: IEP PMID:1386820 | treatment, IDA PMID:20513244
- Tnfrsf1a: IEP PMID:21481476; ISO from CTD PMID:12193562
- Mt2: treatment, IEP PMID:26126619
- Gpx1: IEP PMID:15039483; IEP PMID:18387670; IEP PMID:19229592; 1 more | treatment, IEP PMID:25744399
- Hsp90aa1: IEP PMID:21104931
- Acot1: ISO from CTD PMID:14563825
- Cyp11b2: IEP PMID:18582458
- Hnf4a: IEP PMID:18184923; ISO PMID:19179483
- Gjb2: IEP PMID:22110070
- Pc: ISO from CTD PMID:16123366
- Adrb1: IEP PMID:21054861
- Ntrk3: IEP PMID:9541170
- Txnrd2: IEP PMID:20571744
- Casp9: IEP PMID:15976052
- Polg: IDA PMID:22743328; IEP PMID:22743328; ISO PMID:22229649
- Ache: IEP PMID:1385785; IEP PMID:19296211; IEP PMID:19303406 | treatment, IDA PMID:19347982
- Gnat3: IEP PMID:18824257
- Gck: IMP PMID:2132180; ISO from CTD PMID:16123366
- Dhodh: IEP PMID:1476792; IEP PMID:1723607
- Map2k3: IEP PMID:11473637
- Tgfb1: IEP PMID:15855808; ISO from CTD PMID:17177138
- Qdpr: IEP PMID:2758679
- Eno2: IEP PMID:15780189
- Kdr: IEP PMID:16741021; IEP PMID:22121831; ISO PMID:16816123
- Nfe2l2: IEP PMID:23331247; ISO PMID:22869588 | treatment, ISO PMID:24740568
- Hras: IEP PMID:18514235
- Il1b: IDA PMID:23197974; IEP PMID:17669395; ISO from CTD PMID:12123627
- Cx3cr1 (C-X3-C motif chemokine receptor 1): IEP PMID:15153757
- Abcg5: IEP PMID:14618236
- Hp: IEP PMID:11072799
- Mafa: treatment, ISO PMID:28487936
- Ptpn1: ISO PMID:19029027
- Ctsl: IEP PMID:14718385
- Bckdha: IEP PMID:9460082
- Itgb1 (integrin subunit beta 1): IEP PMID:20187441
- Anxa1: IEP PMID:11423489
- Nox4: IEP PMID:19686728
- Cck: IDA PMID:15536283
- Serpinc1 (serpin family C member 1): treatment, IDA PMID:22309505; IEP PMID:24671746
- Mt1a: treatment, IEP PMID:26126619
- Glul: IEP PMID:21770802; IEP PMID:25335981 | treatment, IEP PMID:23284834; IEP PMID:23595285; IEP PMID:26677078
- S100b: IEP PMID:14583344; IEP PMID:18708122
- Nr1h3: IEP PMID:21136146
- Rpe65: IEP PMID:21862641
- Ikbkb: IDA PMID:20362663
- Dbh: IEP PMID:16396986
- Pcsk1: IEP PMID:11730986; ISO PMID:11730986; ISO PMID:17698597
- Gpd2: ISO from CTD PMID:16123366
- Gsk3a: treatment, IEP PMID:8526919
- Atf3: ISO from CTD PMID:16123366
- Ldlr: IEP PMID:18054320
- Gc: IEP PMID:3838933
- Tsc2: IEP PMID:18599524
- Tnfsf10: IEP PMID:18649770; ISO PMID:12577054; ISO PMID:19572802
- Fbn1: IEP PMID:16380460
- Bglap: IEP PMID:19494718
- Fas: IEP PMID:19820199; ISO from CTD PMID:16123366 | onset, ISO PMID:20004692
- mt-Co2 (cytochrome c oxidase II, mitochondrial): ISO from CTD PMID:14563825
- Ngf: IEP PMID:19149268; IEP PMID:21136036; IEP PMID:26282349 | treatment, ISO PMID:25728260
- Sstr1: IEP PMID:7956902
- Slc22a2: IEP PMID:19356064
- Aqp1 (aquaporin 1): IEP PMID:19596320
- Gapdh: treatment, IEP PMID:27655796
- Pdyn: IEP PMID:16924480
- Uchl5: IEP PMID:23500140
- Hdac1: IEP PMID:19553350
- Ghr (growth hormone receptor): IEP PMID:7964296; ISO PMID:12529387
- Itgb3: IEP PMID:12606526
- Hmgb1: IEP PMID:19959191; IEP PMID:23261684
- Npy2r: IEP PMID:18201831
- Jak3: IEP PMID:21575160
- Atp2a3: IEP PMID:20122173; ISO from CTD PMID:16123366
- Trpc1: IEP PMID:18184923
- Il1a: IEP PMID:20555424
- Tnc: IEP PMID:17999372
- Gnat1: IEP PMID:15939031
- Lep: IMP PMID:19491210; ISO PMID:19428774; ISO from CTD PMID:28242381 | onset, IDA PMID:20695765
- S1pr2: ISO from CTD PMID:22406263
- Prkcb: IEP PMID:17250813
- Foxa2: IEP PMID:19433262
- Sstr5: IEP PMID:7956902
- Hcn2: IEP PMID:19815055
- Ryr2: IDA PMID:17027851
- Chat: IEP PMID:26282349
- Bcl2: IEP PMID:15649569; IEP PMID:18991018; ISO from CTD PMID:16959961
- Crtc2: IMP PMID:23595987
- Mthfr: IEP PMID:9836532
- Reg3b: susceptibility, ISO PMID:21245462
- Andpro: IEP PMID:20007950
- Nppa: IEP PMID:15789000; IEP PMID:17151304
- Fuca1 (alpha-L-fucosidase 1): ISO PMID:3924473
- Scp2: treatment, IEP PMID:7628371
- Calca: IEP PMID:17151309; IEP PMID:19152794
- Serpine1: ISO PMID:20630999; ISO from CTD PMID:21757225
- Pnmt: IEP PMID:16396986
- Sstr3: IEP PMID:7956902
- S1pr4: ISO from CTD PMID:22406263
- Pemt: IEP PMID:17116711
- Clps: IEP PMID:19577003
- Pdx1: IEP PMID:14988244; IEP PMID:17235568; IMP PMID:17460716; 3 more
- Cdkn1a: IEP PMID:24828139
- Igfbp5: IEP PMID:7536658
- Csf1r: IEP PMID:19219684
- Fcgbpl1 (Fc fragment of IgG binding protein-like 1): IEP PMID:20973890
- Ncf1: ISO from CTD PMID:14871415
- Hmox1: IEP PMID:15734859; ISO from CTD PMID:16123366
- Casp3: IEP PMID:19094082; ISO from CTD PMID:20654064 | treatment, IEP PMID:28843149
- Smpd1: IDA PMID:14983401
- Gnmt: IEP PMID:15347642
- mt-Cytb: IEP PMID:15126286
- Xdh: IEP PMID:14532905
- Nt5e: IEP PMID:19723569
- Mif (macrophage migration inhibitory factor): ISO PMID:15790730
- Aoc3 (amine oxidase, copper containing 3): IEP PMID:2218072; IMP PMID:19635478; ISO PMID:12606817; 1 more
- Cyp26b1 (cytochrome P450, family 26, subfamily b, polypeptide 1): treatment, IEP PMID:26126619
- Scnn1a: IEP PMID:18029369
- Th: IEP PMID:17151307
- Plcg1: IEP PMID:17612968
- Mapt: treatment, IDA PMID:28400135
- Tp53: IEP PMID:24828139; ISO from CTD PMID:21078376; ISO from CTD PMID:23792339
- Phka1: IDA PMID:11692172
- Nrp1: ISO PMID:16816123
- Nr1i3 (nuclear receptor subfamily 1, group I, member 3): treatment, IEP PMID:20636876
- Ide: IEP PMID:29940507
- Gfpt1: IEP PMID:7589852
- Lgals3: treatment, IEP PMID:21249158
- Cald1 (caldesmon 1): IEP PMID:10644879
- Map3k5: ISO from CTD PMID:18342293
- Ncf2: IDA PMID:14514646; IEP PMID:18061195
- Twnk: IEP PMID:22743328; ISO PMID:22229649
- Ucp2: IEP PMID:19227473; ISO from CTD PMID:14563825
- Ccr5: IEP PMID:21575160
- Ntrk1: IEP PMID:21136036; IEP PMID:22044876
- Alad: IEP PMID:19043199; ISO PMID:7728901 | susceptibility, IEP PMID:10224671 | treatment, IDA PMID:18668330; IDA PMID:21864646; IDA PMID:24947461
- Kif5b: IEP PMID:23776493
- Nfkbia: IEP PMID:22483164 | treatment, IDA PMID:20188823
- Cyp11a1 (cytochrome P450, family 11, subfamily a, polypeptide 1): IEP PMID:20826654
- Glp1r: IDA PMID:10580413
- Aifm1: ISO from CTD PMID:23499715
- Il4r: ISO PMID:12165974
- Ugt2b1: IEP PMID:20487213
- Cad: IEP PMID:1476792
- Map2k6: IEP PMID:11473637
- Ifng: IEP PMID:20213480; ISO PMID:18789669; ISO from CTD PMID:21340626
- Smarca4: treatment, IEP PMID:23853776
- Ptgis: treatment, IEP PMID:8888351
- Vcam1: IEP PMID:18983856; ISO PMID:18093596
- Mpo: IEP PMID:18436980; ISO from CTD PMID:20388520
- Selp: treatment, IDA PMID:18095572
- Txnip: IEP PMID:17675577
- Entpd1 (ectonucleoside triphosphate diphosphohydrolase 1): IEP PMID:17119848; IEP PMID:18687327
- Acmsd: IEP PMID:19169727 | treatment, IDA PMID:12042425
- Adm: IEP PMID:16955796
- Pfas: IEP PMID:3043317
- Casq1: IEP PMID:11976916
- Mas1: IEP PMID:18679036
- Star: IEP PMID:20826654
- Ep300: IEP PMID:18657544; IMP PMID:18413674; ISO PMID:18351623 | treatment, IDA PMID:22228707
- Ptpru (protein tyrosine phosphatase, receptor type, U): IEP PMID:16539708
- Scnn1b: IEP PMID:18029369; IEP PMID:18162719
- Ass1: IEP PMID:11384198
- Igfbp1: IEP PMID:7536658
- Litaf: IEP PMID:21575160
- Carhsp1: treatment, IEP PMID:19997081
- Cyp2b1: IEP PMID:17015271
- Cpt1b: ISO from CTD PMID:14563825
- Iapp: ISO from CTD PMID:16123366
- Hnrnpa2b1: IEP PMID:18337374
- Umps: IEP PMID:1476792; IEP PMID:3907307
- Cel: IEP PMID:8446851
- Kmt5c: IEP PMID:21357467
- Ptgs2: IEP PMID:17720896; IEP PMID:18706904; IEP PMID:21521772; 1 more
- Mmp9 (matrix metallopeptidase 9): IEP PMID:17569353; IEP PMID:23423566; ISO from CTD PMID:21963884 | treatment, IEP PMID:23089644
- Timp1: IEP PMID:17569353; ISO PMID:17192464; ISO from CTD PMID:21963884
- Ccl2: IEP PMID:17876613; IEP PMID:18976114 | treatment, IDA PMID:16891764
- Drd2: IEP PMID:17174299
- Srebf1: IEP PMID:19048273; ISO from CTD PMID:10900012 | treatment, IEP PMID:32535406
- Pgf: IEP PMID:17917370
- Atp5pf: treatment, IEP PMID:28731155
- Pparg: IEP PMID:18641696; ISO from CTD PMID:12967931; ISO PMID:18806296
- Ppat: IEP PMID:2451505
- Nkx6-1: ISO from CTD PMID:16123366
- Rbfox2: ISO PMID:24151077; ISO PMID:27239029
- Vegfb: ISO PMID:16816123
- Ace: IEP PMID:18679036; ISO from CTD PMID:22191573
- Gsta4: IEP PMID:14693714
- Slc38a2 (solute carrier family 38, member 2): IEP PMID:11798158
- Igfbp3: IEP PMID:18068478; IEP PMID:7536658; ISO PMID:16180585 | treatment, IMP PMID:25582342
- Stat1: IDA PMID:14678947
- Slc37a4: IEP PMID:10567346
- Ifnar1<em1>: IMP PMID:27999109
- Fgf21: IEP PMID:23262585; ISO PMID:23262585; ISO from CTD PMID:23499715 | treatment, ISO PMID:25359298
- Nqo1 (NAD(P)H quinone dehydrogenase 1): ISO from CTD PMID:23458895
- Esr1: IEP PMID:15596216; IEP PMID:16734901
- Mapk1: IDA PMID:21330660; IEP PMID:22045654
- Gh1: IDA PMID:2931155; IEP PMID:19370419
- Pdp2: IEP PMID:12765946
- Ntrk2: treatment, IEP PMID:30816461
- Gch1: ISO PMID:27295516 | treatment, IEP PMID:18061195; IEP PMID:18596126
- Cftr: severity, ISO PMID:16804061
- Ndufs2: IEP PMID:20876714
- Fabp3: IEP PMID:7744030
- Aprt: IEP PMID:2451510
- Cnr1: IEP PMID:18401837
- Bad: IDA PMID:17870134; IDA PMID:21330660
- Pygm: IDA PMID:11692172
- Pcsk2: IEP PMID:11730986; ISO from CTD PMID:16123366
- Epor: IEP PMID:24673486
- Abcg2: IEP PMID:17915193
- Lepr: ISO from CTD PMID:15093691
- Ren: ISO from CTD PMID:18829990
- Ccnd3 (cyclin D3): IEP PMID:19276076
- Neurod1: ISO from CTD PMID:16123366
- Ptgs1 (prostaglandin-endoperoxide synthase 1): IEP PMID:12086957
- Hprt1: IEP PMID:3043317
- Hbb-bt: IEP PMID:20973890
- Hcn3 (hyperpolarization-activated cyclic nucleotide-gated potassium channel 3): IEP PMID:19815055
- Angpt2: IEP PMID:15047628
- Cma1: IEP PMID:15337505
- Cat: IEP PMID:20376213; IEP PMID:25541261; ISO from CTD PMID:12123627
- Nppb: IEP PMID:17151299
- Ogt: treatment, IDA PMID:15561949
- Apoa1: treatment, IDA PMID:17488882
- Pax6 (paired box 6): ISO from CTD PMID:16123366
- Ezh2 (enhancer of zeste 2 polycomb repressive complex 2 subunit): IEP PMID:23508046
- Il2ra: IDA PMID:18503494
- F2: ISO PMID:15990447
- Nefh: treatment, IEP PMID:12941778
- Pdgfrb: IEP PMID:10802145
- Hsd11b1: ISO from CTD PMID:14697232
- Pecam1: IEP PMID:21967314
- Aspa: ISO PMID:16707098
- Casp8: IEP PMID:15976052; IEP PMID:19540304; ISO PMID:17563067 | treatment, IEP PMID:28843149
- Cacng4 (calcium voltage-gated channel auxiliary subunit gamma 4): IEP PMID:27096430
- Crp: IDA PMID:21736771; ISO PMID:21736794
- Klk1: IEP PMID:10604522
- Vwf: IEP PMID:17546272
- Prkcd: IEP PMID:11576956; ISO from CTD PMID:12198386
- F7: IDA PMID:11474472; IEP PMID:16779662
- Ece1: IEP PMID:23600389
- S1pr5: ISO from CTD PMID:22406263
- Fgf2 (fibroblast growth factor 2): IEP PMID:10792180; IEP PMID:12663474
- Cd40lg: IEP PMID:19237211 | treatment, ISO PMID:21831422
- Bmpr2: IEP PMID:21521772
- Aire: susceptibility, ISO PMID:18399912
- Slc2a1: IEP PMID:17935675 | treatment, IEP PMID:8345816
- G6pc1: IEP PMID:16176150 | treatment, IEP PMID:27366200
- Atp4b: IEP PMID:20237950
- Hmbs: IEP PMID:6688350
- Npy: IEP PMID:21042571
- Apoe: IEP PMID:16947119
- Tpi1: IEP PMID:17465459
- Mdm2 (MDM2 proto-oncogene): IEP PMID:23530877
- Hspd1: IEP PMID:17280490
- Cbr1: IEP PMID:18452227
- Ppargc1a: IEP PMID:18270681; ISO from CTD PMID:14563825; ISO PMID:22561641 | treatment, IDA PMID:23272147; IMP PMID:19520786
- Polg2: ISO PMID:22229649
- Acsl3: IEP PMID:21136146
- Ccna2: IEP PMID:20031167
- Kcne2: IEP PMID:19267230
- Bdkrb1: IDA PMID:12522068; IEP PMID:12489796; ISO PMID:20092893; 1 more
- Hbb-b1: treatment, IDA PMID:33274862
- Cybb: IEP PMID:11157681; IEP PMID:15148062; ISO from CTD PMID:19478208
- Bdh1: IEP PMID:3548709
- Agt: ISO from CTD PMID:15831366
- Tf: IEP PMID:17081048
- Becn1: treatment, IEP PMID:24993523
- Gjb6: IEP PMID:21567444
- Kit: IEP PMID:17235568
- Foxp3: IEP PMID:18328191 | treatment, IEP PMID:32341701
- Cyp2b3: ISO PMID:11465407; ISO from CTD PMID:22342832
- Glrx (glutaredoxin): IEP PMID:17324929
- Hif1a: IEP PMID:15663958
- Icam1: IEP PMID:18413153; ISO from CTD PMID:14871415; ISO PMID:18093596 | treatment, IEP PMID:20136425
- Hspg2: IEP PMID:9068943
- Galp: IEP PMID:15256810; IMP PMID:16046316
- Ccl20: ISO from CTD PMID:21340626
- Ramp2: IEP PMID:14717924
- Bdnf: treatment, IEP PMID:24857910; IEP PMID:30816461
- Dusp1: IEP PMID:17063547; IEP PMID:17647144
- Pklr: IEP PMID:16900249; ISO from CTD PMID:20363216
- Uck2: IEP PMID:221781
- Hmgcr: IMP PMID:15111316
- Txn2: IEP PMID:15039483; IEP PMID:20571744
- Akr1b1: IEP PMID:8204669
- Lct: IDA PMID:16021836
- Slc9a1: ISO from CTD PMID:20003708
- Otc: IEP PMID:9628242
- Guk1: IEP PMID:17465459
- Foxo3: IEP PMID:12683947; IEP PMID:17082237; ISO PMID:17082237; 1 more
- Hdac2: IEP PMID:19553350
- Anxa2: IEP PMID:11423489
- Cav1: IEP PMID:25086377; ISO from CTD PMID:18266981
- Lrp2: IEP PMID:11685557
- Apob: IEP PMID:17292734
- Aanat: IEP PMID:18624957
- Mfn2: IEP PMID:27998959 | treatment, IEP PMID:28483572
- Itga3: IEP PMID:20525748
- Ndufs3: IEP PMID:20876714; IEP PMID:22387129
- Abcc2 (ATP binding cassette subfamily C member 2): IEP PMID:17664251; IEP PMID:19356064; IEP PMID:20487213
- Ywhah (tyrosine 3-monooxygenase/tryptophan 5-monooxygenase activation protein, eta): ISO from CTD PMID:18342293
- Edn1: IEP PMID:18516100; ISO from CTD PMID:12458661; ISO PMID:18351623 | treatment, IDA PMID:18351623
- Mapk3: IDA PMID:21330660
- Alas1: IEP PMID:6688350
- Nos2: IEP PMID:21993016; ISO from CTD PMID:16380483
- Ercc4: treatment, IEP PMID:22228707
- Aoc1: IEP PMID:1632778
- Ada: IEP PMID:19166862; ISO PMID:9784839
- Scap: IEP PMID:20973890
- Angptl3: ISO PMID:15094378
- Acsl6: IEP PMID:16428347
- Igfbp2: IEP PMID:7536658
- Rhoa (ras homolog family member A): IDA PMID:17589825
- Ppara: ISO from CTD PMID:12967931
- Adrb3: IEP PMID:21054861; ISO from CTD PMID:17622774
- Hdac4: IEP PMID:19553350
- Tnf: IEP PMID:20555424; IEP PMID:21481476; ISO from CTD PMID:12123627 | treatment, IEP PMID:19220660; IEP PMID:24374093
- Grk1 (G protein-coupled receptor kinase 1): IEP PMID:15939031
- Tlr4: IEP PMID:16740310; IEP PMID:24878329
- Osbp: IDA PMID:18230613
- Bcl2l1: IDA PMID:17870134; ISO from CTD PMID:16959961
- Nos1: IDA PMID:17347455
- mt-Nd1: ISO from CTD PMID:14563825
- Sstr2: IEP PMID:7956902
- Fga: IEP PMID:23086277
- Ptprn: severity, ISO PMID:19513530
- Slc2a3: IEP PMID:17935675
- Smad1: severity, IEP PMID:16482100
- Igf1r: IEP PMID:20555424; ISO PMID:18676006
- S100a6: ISO from CTD PMID:16123366
- Ins1: ISO from CTD PMID:2975197
- Pdk4: ISO from CTD PMID:14563825
- Mbp: IDA PMID:23667870
- Aacs: IDA PMID:12034369
- Ace2: IEP PMID:18679036
- Adcyap1: IEP PMID:9864055
- Trex2: IEP PMID:20973890
- Prkg1: IEP PMID:20186099 | treatment, IEP PMID:15939056
- Abat: IDA PMID:9846053
- Psmb9: IEP PMID:20968039
- Gja1: IEP PMID:22110070; IEP PMID:22455314; ISO PMID:20130277 | treatment, IDA PMID:20609064

Shown not to apply (2):
- Nos2 : no association, IEP PMID:9349594
- Adipor2 : no association, IDA PMID:17884446

Identifier: DOID:9005643
Synonyms: Alloxan Diabetes; Experimental Diabetes Mellitus; Streptozocin Diabete; streptozocin diabetes; streptozotocin diabetes
Parent terms: is a Animal Disease Models; is a diabetes mellitus
